# cassette

Organism: Homo sapiens
Source: Harmonizome dataset GeneRIF Biological Term Annotations
Set type: biological term
Association: gene-biological term associations from literature-supported statements describing functions of genes
Measurement: association by literature curation

Genes (97):
ABCA1, POLH, ABCA3, LAT, SCARB1, VEZF1, SREBF2, FGF2, ABCA4, NPC1L1, GSK3B, PRKCA, AFAP1, SHH, GLI1, MSR1, PAK1, MIR519C, CH25H, PTAFR, PTEN, GMDS, FABP4, APOBEC3G, MIR106B,
NR1H3, CTNNB1, ABCG1, ABCG2, PIK3CA, KMT2A, GLI2, ABCA2, ABCB10, RACK1, ABCB5, SP1, TP53, RAB8A, FLOT1, MIR520H, CRHR1, CYP46A1, EMSY, REV1, SIRT1, APOA1, OSM, ABCB4, SON,
ABCB1, PTGS2, STAT3, APOE, FTH1, LCAT, SFTPC, ABCC4, MIR758, GAB2, AHR, GLI3, CETP, NFE2L2, CFTR, ABCG5, MAD2L2, SLC6A3, ABCG4, ITPA, DGCR8, ABCC11, ABCC8, BMI1, MEGF10,
ABCB6, DROSHA, PLIN2, GUSB, AKT1, APP, CNTF, SP3, ABCC2, RSF1, RB1, MYC, LAT2, NCSTN, DICER1, CMA1, LGALS3, CYP2S1, TAP1, FRMD6, ABCG8, PMM2
